Organism: Mus musculus
Source: miEAA, NPInter precursor

microRNAs (3):
- mmu-mir-23b
- mmu-mir-214
- mmu-mir-23a

microRNA set: 2810430I11Rik
